Organism: Homo sapiens
Source: Enrichr library Rummagene signatures
Set type: gene sets mined from supplementary tables of open-access papers
Resource: https://rummagene.com/

Labelled up (200):
PCYOX1, STX7, TLR8, FCRL3, MITD1, FPGT, GBP1, WBP1L, COPB2, GIMAP4, NDUFAF1, GBP2, MSRB1, RB1, JAML, HIKESHI, TXNDC9, TP53, GIMAP1, TICAM2, LYSET, DPYD, SLC27A3, CASP8AP2, CLEC12A,
TIPE2, TNFSF10, DYNC1I2, FCRL5, AHSA1, CALHM2, GALNT7, XAF1, IRF2, DCK, MPLKIP, ATP10D, SLC35A5, PHF6, DUSP7, EEA1, ARHGAP30, RPA2, TIMMDC1, LACTB2, MEGF9, TRIM34, TLR5, GCA, ICAM2,
RNF20, RACGAP1, METTL18, ATF1, UMAD1, DCP1B, RNF14, RMI1, MYOF, FUNDC1, NIF3L1, THEMIS, CCR2, OAS1, SLC71A2, CARD6, FGL2, CX3CR1, PVRIG, PDHB, P2RY14, DENND2D, TRAPPC12, SMCO4, COA3,
MAT2B, GBP3, MKKS, ASF1A, HSPA1A, GIMAP5, DYNLL1, ZNF146, KRCC1, LRIF1, GIMAP8, SMIM30, CYBC1, CDK2AP2, OMA1, TCL1A, SLC35A1, MRPL51, RCBTB2, HIBCH, LCLAT1, TMEM69, P2RY13, TMEM35B, IFIT1B,
SAMHD1, BRI3BP, IFIT1, LRRN3, TMPPE, MSH2, MAD1L1, CBX1, NDUFA8, MRPS28, DNAJC13, ZNF260, MTIF3, ST6GAL1, GIN1, RTN1, CRYZ, ETNK1, LRRK2, GPR171, ATP6V1C1, CYSLTR1, EMG1, MRPS31, COMMD8,
BLNK, FRAT2, PCMT1, OAS2, ACADM, MEF2C, PYHIN1, NAGK, SDHAF3, GLB1, PRF1, SLC46A2, GIMAP7, GBE1, NLRC4, SLC35B3, IDH1, CTBP2, DCPH1, KCTD12, PUDP, TBCK, SKA2, PTGER2, SUCLA2,
TNFRSF17, TLR7, RIGI, RAB10, HDHD2, GAPT, VPS35, NUDCD1, PRKACB, SAC3D1, JKAMP, CYP1B1, HCK, PTPN6, ARFIP1, MNDA, SAMD9L, PPIL1, PARP1, DTX3L, MARCHF1, TDRD7, GASK1B, CETN3, PRAG1,
OSBPL11, ST8SIA4, BANF1, NEK7, RIPOR2, CSF1R, GIMAP6, DUSP6, DDX60, ACTL6A, CD1D, IGSF6, SMIM14, ECHDC1, MINPP1, TAF4, LBH, ATG4C, GOLPH3L, UGDH, PRKAR1A, COQ5, HSPA1B, HSD17B4, ESYT1

Gene list: PMC7003695-peerj-08-8357-s005.xlsx-Sheet5-Shared Up-Regulated DEGs Of Each Two MS Stages
Study: PMC7003695
